# retinitis pigmentosa 71

Organism: Mus musculus
Source: Alliance of Genome Resources disease annotations
Evidence codes: IEA electronic annotation

A retinitis pigmentosa that has material basis in mutation in the IFT172 gene on chromosome 2p23.

Associated genes (1):
- Ift172 (intraflagellar transport 172): implicated via orthology, IEA based on IFT172 (Hsa)

Identifier: DOID:0110363
Synonyms: RP71
Parent terms: is a autosomal recessive disease; is a retinitis pigmentosa
